Phenotype: nuclear chromosome
Species: Drosophila melanogaster
Database: FlyBase phenotype annotations (phenotypic class, or the anatomical structure affected)

Genes whose perturbation gives this phenotype (43):
- 22w (22w): 22w<1> PMID:9541926
- aly (always early): aly<5> PMID:17360778
- cnn (centrosomin): cnn<mfs1> (embryonic stage, maternal effect) PMID:10357928; cnn<mfs8> (embryonic stage, maternal effect) PMID:10357928; cnn<mfs7> (embryonic stage, maternal effect) PMID:10357928
- east (enhanced adult sensory threshold): east<hop-1> (embryonic stage, maternal effect) PMID:12665554
- eff (effete): eff<mei68>
- ff3 (ff3): ff3<ff3> PMID:11785288
- fsl: fsl<1> PMID:12654903
- heph (hephaestus): heph<2> (third instar larval stage) PMID:31085682
- Klp61F (Kinesin-like protein at 61F): Klp61F<06836> PMID:8227131; Klp61F<06345> PMID:8227131; Klp61F<07012> PMID:8227131
- mei-41 (meiotic 41): mei-41<29D> (third instar larval stage) PMID:28040742
- mei-9 (meiotic 9): mei-9<A1> (third instar larval stage) PMID:28040742
- mh (maternal haploid): mh<1> (embryonic stage) PMID:28108477
- Myb (Myb oncogene-like): Myb<1> PMID:12834870
- nbs (nbs): nbs<1> (third instar larval stage) PMID:28040742
- neb (nebbish): neb<ie1> PMID:9396743; neb<93-E> PMID:9396743; neb<1> PMID:9396743; 1 more
- Orc2 (Origin recognition complex subunit 2): Orc2<Z33> (larval stage)
- ord (orientation disruptor): ord<8> (female) PMID:9258677; ord<11> (female) PMID:9258677
- otu (ovarian tumor): otu<14> PMID:7577676; otu<5> PMID:7577676; otu<7> PMID:7577676
- pal (paternal loss inducer): pal<1> (male)
- Pdxk (Pyridoxal kinase): Pdxk<1> (third instar larval stage) PMID:31578392
- ph-d (polyhomeotic distal): ph-d<503> PMID:11172718
- plu (plutonium): plu<1> PMID:8313891; plu<1> PMID:1913810
- png (pan gu): png<1058> PMID:1913810; png<158> PMID:1913810; png<2786> PMID:1913810; 2 more
- POLDIP2 (Polymerase (DNA-directed), delta interacting protein 2): POLDIP2<del> (spermatogenesis) PMID:39934414
- polo (polo): polo<S025604> PMID:11352929; polo<S132408> PMID:11352929
- Pp1-87B (Protein phosphatase 1 at 87B): Pp1-87B<87Bg-1> PMID:2170019
- Pu (Punch): Pu<rWE67> (embryonic stage 4) PMID:7706401
- RasGAP1 (Ras GTPase activating protein 1): RasGAP1<Scim-b> PMID:11290718
- rod (rough deal): rod<H4.8> PMID:7914521; rod<Z3> (embryonic stage) PMID:25616898; rod<X-5> PMID:11590237; 1 more
- Rpn10 (Regulatory particle non-ATPase 10): Rpn10<Pw+> (larval stage) PMID:12584246
- Scim12: Scim12<6> PMID:11290718; Scim12<5> PMID:11290718
- Scim25: Scim25<1> PMID:11290718
- Scim9: Scim9<1> PMID:11290718
- Slbp (Stem-loop binding protein): Slbp<10> PMID:11157774
- stg (string): stg<3> PMID:2702688; stg<5> PMID:2702688
- su(f) (suppressor of forked): su(f)<8> (conditional ts) PMID:10354470
- tefu (telomere fusion): tefu<atm-6> (third instar larval stage) PMID:28040742
- tomb (tombola): tomb<GS12862> PMID:17360778
- topi (matotopetli): topi<Z3-2139> PMID:17360778
- tws (twins): tws<aar-1> PMID:7914521; tws<430> (third instar larval stage) PMID:28040742
- woc (without children): woc<rgl> PMID:10993670
- Xrcc2 (X-ray repair cross complementing 2): Xrcc2<CC> (third instar larval stage) PMID:32006716
- Zw10 (Zeste-white 10): Zw10<16> PMID:11590237; Zw10<4> (embryonic stage, germline clone) PMID:7914521; Zw10<17> (embryonic stage, germline clone) PMID:7914521; 1 more
